Organism: Bos taurus
Source: Gene Ontology annotations
Aspect: biological process
Evidence codes: IBA biological aspect of ancestor; IEA electronic annotation; ISS sequence or structural similarity

Genes annotated directly (8):
- INHBA (inhibin subunit beta A): involved in, ISS; IEA
- SMAD3 (SMAD family member 3): involved in, IBA; IEA
- ACVR2B: involved in, IBA
- INHBB (inhibin subunit beta B): involved in, IEA; ISS
- ACVR2A: involved in, IBA
- TGFBR1 (transforming growth factor beta receptor 1): involved in, ISS; IBA
- ACVR1C: involved in, IBA
- SMAD2 (SMAD family member 2): involved in, IBA; IEA

Genes annotated directly: involved in, IEA (8):
- ACVR1B
- BMP10 (bone morphogenetic protein 10)
- GDF2 (growth differentiation factor 2)
- GDF7 (growth differentiation factor 7)
- ACVRL1
- BMPR2 (bone morphogenetic protein receptor type 2)
- GDF11 (growth differentiation factor 11)
- ACVR1

Further genes annotated to more specific terms (4):
A0A3Q1ME67, CRIPTO, NODAL, CITED2

GO term: activin receptor signaling pathway
The series of molecular signals initiated by an extracellular ligand binding to an activin receptor on the surface of a target cell, and ending with the regulation of a downstream cellular process, e.g. transcription.
Identifier: GO:0032924
Synonyms: activin receptor signalling pathway
Parent terms: is a transforming growth factor beta receptor superfamily signaling pathway
Child terms with annotated genes: nodal signaling pathway (8)
